# Glucose Transporter Defect (SGLT2)

Organism: Rattus norvegicus
Source: SMPDB, Enrichment Map gene sets
Note: members projected from human orthologs

Genes (29):
Atp1a1, Atp1a2, Atp1a3, Atp1a4, Atp1b1, Atp1b2, Atp1b3, Clcnkb, Fxyd2, Nr3c2, Scnn1a, Scnn1b, Scnn1g, Slc12a1, Slc12a3, Slc12a6, Slc14a2, Slc1a1, Slc22a2, Slc22a6, Slc38a4, Slc3a1, Slc3a2, Slc6a20a, Slc7a5,
Slc7a6, Slc7a7, Slc7a8, Slc7a9

Identifier: SMP0000184
